Set: PMC9528698-NIHMS1835045-supplement-Supp Table 27 12.xlsx-TTN control-Gene TTN
Species: Homo sapiens
Database: Enrichr library Rummagene kinases
Study: PMC9528698
Set type: gene sets mined from supplementary tables of open-access papers
Resource: https://rummagene.com/

Genes (61):
- PIEZO2 (piezo type mechanosensitive ion channel component 2)
- CARMIL1 (capping protein regulator and myosin 1 linker 1)
- TCP11L2 (t-complex 11 like 2)
- SMAD6 (SMAD family member 6)
- PRELID2 (PRELI domain containing 2)
- RAI2 (retinoic acid induced 2)
- PLXDC2 (plexin domain containing 2)
- SLC29A3 (solute carrier family 29 member 3)
- LTBP1 (latent transforming growth factor beta binding protein 1)
- FGF14 (fibroblast growth factor 14)
- AFF3 (ALF transcription elongation factor 3)
- HBD (hemoglobin subunit delta)
- BMP6 (bone morphogenetic protein 6)
- ZDHHC11B (zDHHC palmitoyltransferase 11B (putative))
- CABLES1 (Cdk5 and Abl enzyme substrate 1)
- ZNF704 (zinc finger protein 704)
- PPP1CB (protein phosphatase 1 catalytic subunit beta)
- MSR1 (macrophage scavenger receptor 1)
- GRB10 (growth factor receptor bound protein 10)
- NHS (NHS actin remodeling regulator)
- ELN (elastin)
- ZDHHC11 (zDHHC palmitoyltransferase 11)
- RAB11FIP3 (RAB11 family interacting protein 3)
- FOXO3 (forkhead box O3)
- GLIS1 (GLIS family zinc finger 1)
- ANK3 (ankyrin 3)
- GATA6 (GATA binding protein 6)
- HBB (hemoglobin subunit beta)
- PARD3B (par-3 family cell polarity regulator beta)
- RASSF2 (Ras association domain family member 2)
- MOB3B (MOB kinase activator 3B)
- PTPN14 (protein tyrosine phosphatase non-receptor type 14)
- STARD5 (StAR related lipid transfer domain containing 5)
- UACA (uveal autoantigen with coiled-coil domains and ankyrin repeats)
- FOSB (FosB proto-oncogene, AP-1 transcription factor subunit)
- ARHGAP10 (Rho GTPase activating protein 10)
- MID1 (midline 1)
- SASH1 (SAM and SH3 domain containing 1)
- ZBTB16 (zinc finger and BTB domain containing 16)
- LTBP2 (latent transforming growth factor beta binding protein 2)
- TMC7 (transmembrane channel like 7)
- SIPA1L1 (signal induced proliferation associated 1 like 1)
- MB (myoglobin)
- LAMA3 (laminin subunit alpha 3)
- RCAN2 (regulator of calcineurin 2)
- ARL15 (ARF like GTPase 15)
- PLD5 (phospholipase D family member 5)
- ARHGEF26 (Rho guanine nucleotide exchange factor 26)
- RASAL2 (RAS protein activator like 2)
- KCNS3 (potassium voltage-gated channel modifier subfamily S member 3)
- NAV2 (neuron navigator 2)
- LMCD1 (LIM and cysteine rich domains 1)
- DCDC2C (doublecortin domain containing 2C)
- ATP10A (ATPase phospholipid transporting 10A (putative))
- EXT1 (exostosin glycosyltransferase 1)
- MAP2 (microtubule associated protein 2)
- MAP3K5 (mitogen-activated protein kinase kinase kinase 5)
- NPPA (natriuretic peptide A)
- TRABD2B (TraB domain containing 2B)
- NRP2 (neuropilin 2)
- FKBP5 (FKBP prolyl isomerase 5)
